Organism: Drosophila melanogaster
Source: FlyEnrichr library GO Biological Process 2018
Set type: genes annotated to a Gene Ontology biological process

Genes (25):
- stv (starvin)
- Cdc7 (Cdc7 kinase)
- pum (pumilio)
- eIF4E3 (eukaryotic translation initiation factor 4E3)
- osk (oskar)
- PQBP1 (Poly-glutamine tract binding protein 1)
- Rack1 (Receptor of activated protein kinase C 1)
- Pi3K92E (Phosphatidylinositol 3-kinase 92E)
- Hrb98DE (Heterogeneous nuclear ribonucleoprotein at 98DE)
- Hrb27C (Heterogeneous nuclear ribonucleoprotein at 27C)
- Upf3 (Upf3)
- Fmr1 (Fragile X messenger ribonucleoprotein 1)
- CG4612 (uncharacterized protein)
- Rheb (Ras homolog enriched in brain)
- pAbp (poly(A) binding protein)
- orb (oo18 RNA-binding protein)
- Hsp67Bc (Heat shock gene 67Bc)
- vas (vasa)
- tyf (twenty-four)
- chif (chiffon)
- hoip (hoi-polloi)
- RecQ4 (RecQ4 helicase)
- orb2 (orb2)
- Dp1 (Dodeca-satellite-binding protein 1)
- mxt (mextli)

Gene list: positive regulation of macromolecule biosynthetic process (GO:0010557)
